Feeding difficulties (part 3 of 3)
Homo sapiens, Human Phenotype Ontology gene annotations

Impaired ability to eat related to problems gathering food and getting ready to suck, chew, or swallow it.

Identifier: HP:0011968
Synonyms: Decreased oral intake; Feeding problems; Poor feeding
Parent terms: is a Abdominal symptom
Child terms with annotated genes: Feeding difficulties in infancy (649); Tube feeding (245); Dependency on parenteral nutrition (6)
Further genes annotated only to more specific terms: 399

Genes with this phenotype in their diseases, continued:
- SOX9: campomelic dysplasia (OMIM:114290, 1/5)
- IGF2: Silver-Russell syndrome 3 (OMIM:616489, 2/4)
- MACF1 (microtubule actin crosslinking factor 1): lissencephaly 9 with complex brainstem malformation (OMIM:618325, 2/7)
- LTBP4: cutis laxa with severe pulmonary, gastrointestinal and urinary anomalies (OMIM:613177, 3/4)
- CTNNB1: severe intellectual disability-progressive spastic diplegia syndrome (OMIM:615075, 2/4)
- ECHS1: mitochondrial short-chain Enoyl-Coa hydratase 1 deficiency (OMIM:616277, 1/2)
- KRAS: cardiofaciocutaneous syndrome 1 (OMIM:115150, 2/2); Oculoectodermal syndrome (ORPHA:3339, frequent); Noonan syndrome 3 (OMIM:609942, 1/7)
- SH2B1: Proximal 16p11.2 microdeletion syndrome (ORPHA:261197, occasional)
- PACSIN3: congenital myopathy 27 (OMIM:621343, 1/3)
- PDSS2: coenzyme Q10 deficiency, primary, 3 (OMIM:614652, 1/1)
- EDN1 (endothelin 1): Auriculocondylar syndrome (ORPHA:137888, occasional)
- CNKSR2: Non-specific early-onset epileptic encephalopathy (ORPHA:442835, occasional)
- TEFM: combined oxidative phosphorylation deficiency 58 (OMIM:620451, 2/7)
- CCT3 (chaperonin containing TCP1 subunit 3): neurodevelopmental disorder with speech or visual impairment and brain hypomyelination (OMIM:621034, 1/1)
- GET3: dilated cardiomyopathy 2H (OMIM:620203, 1/1)
- EPG5: Vici syndrome (ORPHA:1493, occasional)
- SZT2: Non-specific early-onset epileptic encephalopathy (ORPHA:442835, occasional)
- GATAD2B (GATA zinc finger domain containing 2B): Severe intellectual disability-poor language-strabismus-grimacing face-long fingers syndrome (ORPHA:363686, occasional)
- TRMT5: combined oxidative phosphorylation defect type 26 (OMIM:616539, 1/2)
- SLF2: Atelis syndrome 1 (OMIM:620184, 3/7)
- KDM2B (lysine demethylase 2B): neurodevelopmental disorder with congenital cardiac defects and variable renal and ocular abnormalities (OMIM:621474, 3/6)
- SLC6A3: Infantile dystonia-parkinsonism (ORPHA:238455, frequent); classic dopamine transporter deficiency syndrome (OMIM:613135, 6/11)
- SMC1A: Semilobar holoprosencephaly (ORPHA:220386, very frequent); Atypical Rett syndrome (ORPHA:3095, very frequent)
- FOXP2: Isolated childhood apraxia of speech (ORPHA:209908, occasional)
- CNTNAP2: CNTNAP2-related developmental and epileptic encephalopathy (ORPHA:163681, occasional)
- BCKDHB: maple syrup urine disease type 1B (OMIM:620698, 3/3)
- CEP41 (centrosomal protein 41): Joubert syndrome with ocular anomaly (ORPHA:220493, frequent)
- ALG6 (ALG6 alpha-1,3-glucosyltransferase): ALG6-CDG (ORPHA:79320, frequent)
- DPAGT1: DPAGT1-CDG (ORPHA:86309, occasional)
- TSEN2: pontocerebellar hypoplasia type 2B (OMIM:612389, 1/1); Pontocerebellar hypoplasia type 2 (ORPHA:2524, very frequent)
- DHX9: intellectual developmental disorder, autosomal dominant 75 (OMIM:620988, 1/1)
- KDM6B (lysine demethylase 6B): neurodevelopmental disorder with coarse facies and mild distal skeletal abnormalities (OMIM:618505, 6/6)
- PTCH1: Midline interhemispheric variant of holoprosencephaly (ORPHA:93926, very frequent); Lobar holoprosencephaly (ORPHA:93924, very frequent); Alobar holoprosencephaly (ORPHA:93925, very frequent); 2 more
- NKX2-5 (NK2 homeobox 5): Athyreosis (ORPHA:95713, very frequent)
- RNU2-2: developmental and epileptic encephalopathy 119 (OMIM:621304, 3/11)
- BORCS8 (BLOC-1 related complex subunit 8): neurodegeneration, infantile-onset, with optic atrophy and brain abnormalities (OMIM:620987, 1/3)
- AVPR2: Arginine vasopressin resistance (ORPHA:223, occasional)
- KIF5A: myoclonus, intractable, neonatal (OMIM:617235, 2/2)
- PSAP: combined PSAP deficiency (OMIM:611721); Krabbe disease due to saposin A deficiency (OMIM:611722, 1/1); Infantile Krabbe disease (ORPHA:206436, frequent)
- ABCC6 (ATP binding cassette subfamily C member 6): Generalized arterial calcification of infancy (ORPHA:51608, frequent)
- YY1 (YY1 transcription factor): Gabriele de Vries syndrome (OMIM:617557, 9/10)
- AMOTL1: craniofaciocardiohepatic syndrome (OMIM:621192, 3/3)
- CILK1: Cranioectodermal dysplasia 6 (OMIM:621337, 1/5)
- PNPO (pyridoxamine 5'-phosphate oxidase): Pyridoxamine-5-phosphate deficiency-developmental and epileptic encephalopathy (ORPHA:79096, frequent)
- MMUT: Vitamin B12-unresponsive methylmalonic acidemia type mut- (ORPHA:79312, frequent); methylmalonic aciduria due to methylmalonyl-CoA mutase deficiency (OMIM:251000, 124/266)
- MTM1: X-linked myotubular myopathy-abnormal genitalia syndrome (ORPHA:456328, occasional)
- GRIN2B: developmental and epileptic encephalopathy, 27 (OMIM:616139, 1/2)
- PSPH: 3-phosphoserine phosphatase deficiency, infantile/juvenile form (ORPHA:79350, frequent)
- MTHFS: neurodevelopmental disorder with microcephaly, epilepsy, and hypomyelination (OMIM:618367, 2/2)
- AHDC1: AHDC1-related intellectual disability-obstructive sleep apnea-mild dysmorphism syndrome (ORPHA:412069, frequent); AHDC1-related intellectual disability - obstructive sleep apnea - mild dysmorphism syndrome (OMIM:615829, 10/15)
- MTOR: macrocephaly-intellectual disability-neurodevelopmental disorder-small thorax syndrome (OMIM:616638)
- CEP295: Seckel syndrome 11 (OMIM:620767, 3/4)
- LAGE3: Galloway-Mowat syndrome 2, X-linked (OMIM:301006, 1/3)
- NDUFS2: Isolated complex I deficiency (ORPHA:2609, occasional)
- KDM5B: intellectual developmental disorder, autosomal recessive 65 (OMIM:618109, 2/3)
- WDR83OS: neurodevelopmental disorder with variable familial hypercholanemia (OMIM:621016, 7/13)
- ZMYM2: neurodevelopmental-craniofacial syndrome with variable renal and cardiac abnormalities (OMIM:619522, 2/19)
- ASH1L: intellectual developmental disorder, autosomal dominant 52 (OMIM:617796, 1/2)
- HS6ST2: Paganini-Miozzo syndrome (OMIM:301025, 2/2)
- ADNP: ADNP-related multiple congenital anomalies - intellectual disability - autism spectrum disorder (OMIM:615873, 2/10)
- MT-ND2 (mitochondrially encoded NADH dehydrogenase 2): Isolated complex I deficiency (ORPHA:2609, occasional)
- RMND1: combined oxidative phosphorylation defect type 11 (OMIM:614922)
- TRAPPC11 (trafficking protein particle complex subunit 11): autosomal recessive limb-girdle muscular dystrophy type R18 (OMIM:615356)
- MCCC1: 3-methylcrotonyl-CoA carboxylase 1 deficiency (OMIM:210200, 1/1)
- NDUFB3: Isolated complex I deficiency (ORPHA:2609, occasional); mitochondrial complex I deficiency, nuclear type 25 (OMIM:618246, 1/1)
- LIAS: lipoic acid synthetase deficiency (OMIM:614462, 1/1)
- CARS2: combined oxidative phosphorylation defect type 27 (OMIM:616672, 1/1)
- SLC13A5: Non-specific early-onset epileptic encephalopathy (ORPHA:442835, occasional)
- STRADA: Polyhydramnios-megalencephaly-symptomatic epilepsy syndrome (ORPHA:500533, occasional); polyhydramnios, megalencephaly, and symptomatic epilepsy (OMIM:611087)
- ARID1B: Coffin-Siris syndrome (ORPHA:1465, very frequent)
- NDUFB10: Isolated complex I deficiency (ORPHA:2609, occasional)
- TMCO1 (transmembrane and coiled-coil domains 1): craniofacial dysmorphism, skeletal anomalies, and impaired intellectual development 1 (OMIM:213980, 11/11)
- ANK1: 8p11.2 deletion syndrome (ORPHA:251066, occasional)
- HTT: Lopes-Maciel-Rodan syndrome (OMIM:617435)
- ATP6V1A: Non-specific early-onset epileptic encephalopathy (ORPHA:442835, occasional); Autosomal recessive cutis laxa type 2, classic type (ORPHA:357074, very frequent)
- CNTN1: Compton-North congenital myopathy (OMIM:612540, 2/16)
- GGT1: Gamma-glutamyl transpeptidase deficiency (ORPHA:33573, occasional)
- GABRA5: Non-specific early-onset epileptic encephalopathy (ORPHA:442835, occasional)
- INPP5E: Joubert syndrome with ocular anomaly (ORPHA:220493, frequent)
- AGTPBP1: neurodegeneration, childhood-onset, with cerebellar atrophy (OMIM:618276, 8/13); Pontocerebellar hypoplasia type 1 (ORPHA:2254, frequent)
- ARID2: Coffin-Siris syndrome 6 (OMIM:617808, 1/2); Coffin-Siris syndrome (ORPHA:1465, very frequent)
- GATA6: Pancreatic hypoplasia-diabetes-congenital heart disease syndrome (ORPHA:2255, frequent)
- ARSL (arylsulfatase L): Brachytelephalangic chondrodysplasia punctata (ORPHA:79345, very rare)
- MARS2: combined oxidative phosphorylation defect type 25 (OMIM:616430, 2/2)
- DLK1: Temple syndrome due to maternal uniparental disomy of chromosome 14 (ORPHA:96184, occasional); Kagami-Ogata syndrome due to paternal uniparental disomy of chromosome 14 (ORPHA:96334, very frequent); Temple syndrome due to paternal 14q32.2 hypomethylation (ORPHA:254531, frequent); 1 more
- PRKAG2: lethal congenital glycogen storage disease of heart (OMIM:261740, 1/5)
- BRAT1: neurodevelopmental disorder with cerebellar atrophy and with or without seizures (OMIM:618056); neonatal-onset encephalopathy with rigidity and seizures (OMIM:614498, 1/2)
- FARSB: Rajab interstitial lung disease with brain calcifications 1 (OMIM:613658, 1/1)
- UBAP2L: neurodevelopmental disorder with impaired language, behavioral abnormalities, and dysmorphic facies (OMIM:620494, 16/22)
- NAA15: intellectual developmental disorder, autosomal dominant 50, with behavioral abnormalities (OMIM:617787, 8/14)
- CLCN4: CLCN4-related X-linked intellectual disability syndrome (ORPHA:485350, occasional)
- INPP4A: neurodevelopmental disorder with growth impairment, quadriparesis, and poor or absent speech (OMIM:621354, 4/4)
- ZBTB7A: macrocephaly, neurodevelopmental delay, lymphoid hyperplasia, and persistent fetal hemoglobin (OMIM:619769, 1/12)
- WAC: Facial dysmorphism-developmental delay-behavioral abnormalities syndrome due to 10p11.21p12.31 microdeletion (ORPHA:284169, frequent); DeSanto-Shinawi syndrome due to WAC point mutation (OMIM:616708, 4/6)
- ELN: Autosomal dominant cutis laxa (ORPHA:90348, occasional)
- DPF2: Coffin-Siris syndrome (ORPHA:1465, very frequent); Coffin-Siris syndrome 7 (OMIM:618027, 5/8)
- FIG4: Yunis-Varon syndrome (OMIM:216340, 2/2)
- KMT2A: Wiedemann-Steiner syndrome (ORPHA:319182, frequent); Wiedemann-Steiner syndrome (OMIM:605130, 5/11)
- ZNF292: intellectual developmental disorder, autosomal dominant 64 (OMIM:619188, 8/26)
- MYPN: Childhood-onset nemaline myopathy (ORPHA:171439, occasional)
- HCN1 (hyperpolarization activated cyclic nucleotide gated potassium channel 1): Non-specific early-onset epileptic encephalopathy (ORPHA:442835, occasional)
- DHCR24: Desmosterolosis (ORPHA:35107, very frequent)
- SPTBN1: developmental delay, impaired speech, and behavioral abnormalities (OMIM:619475, 4/29)
- SLC25A15: Hyperornithinemia-hyperammonemia-homocitrullinuria syndrome (ORPHA:415, frequent)
- GMPPB: Congenital muscular dystrophy with intellectual disability (ORPHA:370968, frequent); muscular dystrophy-dystroglycanopathy (congenital with brain and eye anomalies), type A14 (OMIM:615350, 2/8); muscular dystrophy-dystroglycanopathy type B14 (OMIM:615351, 1/4)
- MYO9A: myasthenic syndrome, congenital, 24, presynaptic (OMIM:618198)
- RAC3: neurodevelopmental disorder with structural brain anomalies and dysmorphic facies (OMIM:618577, 4/5)
- EEF1A2: Non-specific early-onset epileptic encephalopathy (ORPHA:442835, occasional)
- MT-ND1: Isolated complex I deficiency (ORPHA:2609, occasional)
- CTNS: Juvenile nephropathic cystinosis (ORPHA:411634, very rare)
- SEMA3D (semaphorin 3D): Hirschsprung disease (ORPHA:388, frequent)
- TNNT1: nemaline myopathy 5C, autosomal dominant (OMIM:620389, 1/2)
- CLPB: 3-methylglutaconic aciduria, type VIIB (OMIM:616271, 5/14); 3-methylglutaconic aciduria-neonatal cataract-neurologic involvement-congenital neutropenia syndrome (ORPHA:445038, frequent)
- FAT4: van Maldergem syndrome 2 (OMIM:615546, 1/1)
- HNF1B: 17q12 microdeletion syndrome (ORPHA:261265, occasional)
- ANO1: intestinal dysmotility syndrome (OMIM:620045, 1/2)
- FBP2 (fructose-bisphosphatase 2): leukodystrophy, childhood-onset, remitting (OMIM:619864, 1/3)
- DEPDC5 (DEP domain containing 5, GATOR1 subcomplex subunit): Non-specific early-onset epileptic encephalopathy (ORPHA:442835, occasional); developmental and epileptic encephalopathy 111 (OMIM:620504, 2/8)
- AARS2: combined oxidative phosphorylation defect type 8 (OMIM:614096, 1/2)
- PEX26: peroxisome biogenesis disorder 7A (Zellweger) (OMIM:614872)
- MED16: Guillouet-Gordon syndrome (OMIM:621220, 1/1)
- ATP6V0A2: Autosomal recessive cutis laxa type 2, classic type (ORPHA:357074, very frequent)
- MPV17: mitochondrial DNA depletion syndrome 6 (hepatocerebral type) (OMIM:256810, 7/19)
- ANKH: craniometaphyseal dysplasia, autosomal dominant (OMIM:123000, 1/1)
- SIK3: spondyloepimetaphyseal dysplasia, Krakow type (OMIM:618162, 1/2)
- PLPBP: Pyridoxine-dependent-developmental and epileptic encephalopathy (ORPHA:3006, frequent)
- SYNJ1: Non-specific early-onset epileptic encephalopathy (ORPHA:442835, occasional); developmental and epileptic encephalopathy, 53 (OMIM:617389, 7/7)
- NDUFA1 (NADH:ubiquinone oxidoreductase subunit A1): Isolated complex I deficiency (ORPHA:2609, occasional)
- ALG8: ALG8-CDG (ORPHA:79325, occasional)
- MIPEP: lethal left ventricular non-compaction-seizures-hypotonia-cataract-developmental delay syndrome (OMIM:617228, 2/4)
- COX7B: Microphthalmia with linear skin defects syndrome (ORPHA:2556, occasional)
- XPO1: 2p15p16.1 microdeletion syndrome (ORPHA:261349, occasional)
- PTPMT1: neurodevelopmental disorder with ataxia and brain abnormalities (OMIM:621199, 3/4)
- GLI2: Midline interhemispheric variant of holoprosencephaly (ORPHA:93926, very frequent); Lobar holoprosencephaly (ORPHA:93924, very frequent); Alobar holoprosencephaly (ORPHA:93925, very frequent); 1 more
- PLA2G6: neurodegeneration with brain iron accumulation 2B (OMIM:610217)
- RERE: RERE-related neurodevelopmental syndrome (ORPHA:494344, frequent); neurodevelopmental disorder with or without anomalies of the brain, eye, or heart (OMIM:616975, 5/10)
- GALK1: Galactokinase deficiency (ORPHA:79237, very rare)
- RNH1: encephalitis, acute, infection-induced, susceptibility to, 12 (OMIM:620461, 2/2)
- NFASC (neurofascin): neurodevelopmental disorder with central and peripheral motor dysfunction (OMIM:618356, very rare)
- CACNA1I: neurodevelopmental disorder with speech impairment and with or without seizures (OMIM:620114, 3/6)
- MDGA2: Non-specific early-onset epileptic encephalopathy (ORPHA:442835, occasional)
- GMNN (geminin DNA replication inhibitor): Ear-patella-short stature syndrome (ORPHA:2554, very frequent); Meier-Gorlin syndrome 6 (OMIM:616835, 3/3)
- WDR26: Skraban-Deardorff syndrome (OMIM:617616, 6/15)
- NPHP1: Joubert syndrome with renal defect (ORPHA:220497, frequent)
- CHMP1A: pontocerebellar hypoplasia type 8 (OMIM:614961, 1/6)
- ATP5F1A: mitochondrial complex V (ATP synthase) deficiency, nuclear type 4A (OMIM:620358, 3/3)
- EFTUD2: Mandibulofacial dysostosis-microcephaly syndrome (ORPHA:79113, very frequent)
- ZNHIT3: PEHO syndrome (ORPHA:2836, very frequent)
- HBB: Beta-thalassemia major (ORPHA:231214, frequent); Unstable beta globin chain variant disease (ORPHA:231226, occasional)
- LIPT2: encephalopathy, neonatal severe, with lactic acidosis and brain abnormalities (OMIM:617668, 1/1)
- CRELD1: Jeffries-Lakhani neurodevelopmental syndrome (OMIM:620771, 3/3)
- EP300: Rubinstein-Taybi syndrome due to EP300 haploinsufficiency (OMIM:613684, 2/12); Rubinstein-Taybi syndrome due to CREBBP mutations (OMIM:180849, 2/6)
- POLR1A: leukodystrophy, hypomyelinating, 27 (OMIM:620675, 1/4)
- KDM1A: palatal anomalies-widely spaced teeth-facial dysmorphism-developmental delay syndrome (OMIM:616728, 1/2)
- RMP64: anauxetic dysplasia 3 (OMIM:618853, 2/3)
- COL13A1: congenital myasthenic syndrome 19 (OMIM:616720, 3/3)
- KCNQ2: KCNQ2-related developmental and epileptic encephalopathy (ORPHA:439218, frequent)
- CRLF1: Crisponi syndrome (ORPHA:1545, very frequent)
- SLC25A1: D,L-2-hydroxyglutaric aciduria (OMIM:615182)
- PUF60: Intellectual disability-cardiac anomalies-short stature-joint laxity syndrome (ORPHA:508498, frequent); 8q24.3 microdeletion syndrome (OMIM:615583)
- GSC: short stature-auditory canal atresia-mandibular hypoplasia-skeletal anomalies syndrome (OMIM:602471, 3/4)
- DST: congenital myopathy 29 (OMIM:621510, 1/1); hereditary sensory and autonomic neuropathy type 6 (OMIM:614653)
- SLC25A24: Fontaine progeroid syndrome (OMIM:612289)
- IBA57: multiple mitochondrial dysfunctions syndrome 3 (OMIM:615330, 2/2)
- CENPT: short stature and microcephaly with genital anomalies (OMIM:618702, 1/2)
- GNAI1: neurodevelopmental disorder with hypotonia, impaired speech, and behavioral abnormalities (OMIM:619854, 9/24)
- STIL: Midline interhemispheric variant of holoprosencephaly (ORPHA:93926, very frequent); Lobar holoprosencephaly (ORPHA:93924, very frequent); Alobar holoprosencephaly (ORPHA:93925, very frequent); 1 more
- RIT1: Noonan syndrome 8 (OMIM:615355, 2/4)
- NSMCE3: lung disease, immunodeficiency, and chromosome breakage syndrome; (OMIM:617241)
- PPP1CB: Noonan syndrome-like disorder with loose anagen hair 2 (OMIM:617506, 3/4)
- ARCN1: short stature, rhizomelic, with microcephaly, micrognathia, and developmental delay (OMIM:617164, 1/4)
- COQ9: encephalopathy-hypertrophic cardiomyopathy-renal tubular disease syndrome (OMIM:614654, 1/1)
- NDUFS7: Isolated complex I deficiency (ORPHA:2609, occasional); mitochondrial complex I deficiency, nuclear type 3 (OMIM:618224, 1/2)
- CTCF: CTCF-related neurodevelopmental disorder (ORPHA:363611, frequent); CTCF-related neurodevelopmental disorder (OMIM:615502, 35/47)
- LTBP1: cutis laxa, autosomal recessive, type 2E (OMIM:619451, 3/8)
- GPHN: sulfite oxidase deficiency due to molybdenum cofactor deficiency type C (OMIM:615501, 1/1)
- AASS: Hyperlysinemia (ORPHA:2203, occasional)
- DOHH: neurodevelopmental disorder with microcephaly, cerebral atrophy, and visual impairment (OMIM:620066, 2/5)
- MARS1: spastic paraplegia 70, autosomal recessive (OMIM:620323, 2/2)
- BPTF: 17q24.2 microdeletion syndrome (ORPHA:529962, frequent)
- MAP3K7: cardiospondylocarpofacial syndrome (OMIM:157800, 5/5)
- PPP3CA: Non-specific early-onset epileptic encephalopathy (ORPHA:442835, occasional); developmental and epileptic encephalopathy 91 (OMIM:617711)
- PREPL (prolyl endopeptidase like): myasthenic syndrome, congenital, 22 (OMIM:616224, 1/1)
- NOVA2: neurodevelopmental disorder with or without autistic features and/or structural brain abnormalities (OMIM:618859, 5/6)
- COL7A1 (collagen type VII alpha 1 chain): Autosomal recessive generalized dystrophic epidermolysis bullosa, intermediate form (ORPHA:89842, frequent)
- CDC6: Ear-patella-short stature syndrome (ORPHA:2554, very frequent); Meier-Gorlin syndrome 5 (OMIM:613805, 1/1)
- PEX3: peroxisome biogenesis disorder 10A (Zellweger) (OMIM:614882)
- PKHD1: Autosomal recessive polycystic kidney disease (ORPHA:731, frequent)
- CELF2: Non-specific early-onset epileptic encephalopathy (ORPHA:442835, occasional)
- LONP1: Pyruvate dehydrogenase E1-alpha deficiency (ORPHA:79243, occasional)
- USP9X: intellectual developmental disorder, X-linked 99, syndromic, female-restricted (OMIM:300968); X-linked female restricted facial dysmorphism-short stature-choanal atresia-intellectual disability (ORPHA:480880, occasional)
- FGFR1 (fibroblast growth factor receptor 1): Lobar holoprosencephaly (ORPHA:93924, very frequent); Semilobar holoprosencephaly (ORPHA:220386, very frequent)
- DYRK1A: Intellectual disability syndrome due to a DYRK1A point mutation (ORPHA:464311, very frequent); DYRK1A-related intellectual disability syndrome due to 21q22.13q22.2 microdeletion (ORPHA:268261, very frequent); DYRK1A-related intellectual disability syndrome (OMIM:614104, 1/1)
- KATNB1: Lissencephaly syndrome, Norman-Roberts type (ORPHA:89844, frequent)
- GAS1: Midline interhemispheric variant of holoprosencephaly (ORPHA:93926, very frequent); Lobar holoprosencephaly (ORPHA:93924, very frequent); Alobar holoprosencephaly (ORPHA:93925, very frequent); 1 more
- FKBP14: Ehlers-Danlos syndrome, kyphoscoliotic type, 2 (OMIM:614557, 1/1)
- CAVIN1: congenital generalized lipodystrophy type 4 (OMIM:613327)
- HDAC4: neurodevelopmental disorder with central hypotonia and dysmorphic facies (OMIM:619797, 5/5); 2q37 microdeletion syndrome (OMIM:600430, 1/6)
- RECQL4: Baller-Gerold syndrome (OMIM:218600, 1/6); rapadilino syndrome (OMIM:266280, 12/14); RAPADILINO syndrome (ORPHA:3021, frequent)
- PAX8: Athyreosis (ORPHA:95713, very frequent)
- ALG13: developmental and epileptic encephalopathy, 36 (OMIM:300884, 1/1)
- ACTA1: congenital myopathy 2B (OMIM:620265, 9/9); Typical nemaline myopathy (ORPHA:171436, occasional); congenital myopathy 2c, severe infantile, autosomal dominant (OMIM:620278, 3/3); 2 more
- BUD13: achalasia-progeroid syndrome (OMIM:621123, 4/5)
- ABCC8: Autosomal dominant hyperinsulinism due to SUR1 deficiency (ORPHA:276575, occasional)
- TCF20 (transcription factor 20): developmental delay with variable intellectual impairment and behavioral abnormalities (OMIM:618430)
- GNAI3: Auriculocondylar syndrome (ORPHA:137888, occasional); auriculocondylar syndrome 1 (OMIM:602483, 1/12)
- RAPSN: congenital myasthenic syndrome 11 (OMIM:616326)
- NTRK1: Hereditary sensory and autonomic neuropathy type 4 (ORPHA:642, occasional)
- HPCA (hippocalcin): Primary dystonia, DYT2 type (ORPHA:99657, frequent)
- POMK: muscular dystrophy-dystroglycanopathy (congenital with brain and eye anomalies), type a, 12 (OMIM:615249)
- ATXN7L3 (ataxin 7 like 3): Harel-Tora neurodevelopmental syndrome (OMIM:621377, 1/1)
- AP1S2: X-linked intellectual disability-hypotonia-facial dysmorphism-aggressive behavior syndrome (ORPHA:85329, very frequent)
- SIK1 (salt inducible kinase 1): developmental and epileptic encephalopathy, 30 (OMIM:616341); Early infantile developmental and epileptic encephalopathy (ORPHA:1934, frequent)
- MBD5 (methyl-CpG binding domain protein 5): intellectual developmental disorder, autosomal dominant 1 (OMIM:156200, 1/2)
- SETD2: Rabin-Pappas syndrome (OMIM:620155, 12/12)
- PIGQ: Early infantile developmental and epileptic encephalopathy (ORPHA:1934, frequent)
- KIAA0586: Joubert syndrome with Jeune asphyxiating thoracic dystrophy (ORPHA:397715, occasional)
- TASP1: Suleiman-El-Hattab syndrome (OMIM:618950, 4/4)
- KDM6A: Kabuki syndrome 1 (OMIM:147920, 8/25); Kabuki syndrome (ORPHA:2322, frequent)
- SUPT16H: neurodevelopmental disorder with dysmorphic facies and thin corpus callosum (OMIM:619480, 3/5)
- LMBRD1: methylmalonic aciduria and homocystinuria type cblF (OMIM:277380, 4/12); Methylmalonic acidemia with homocystinuria type cblF (ORPHA:79284, frequent)
- KRT6B: Pachyonychia congenita (ORPHA:2309, occasional)
- DPH5: neurodevelopmental disorder with short stature, prominent forehead, and feeding difficulties (OMIM:620070, 4/4)
- AARS1: Non-specific early-onset epileptic encephalopathy (ORPHA:442835, occasional)
- TRAPPC12: early-onset progressive encephalopathy-hearing loss-pons hypoplasia-brain atrophy syndrome (OMIM:617669, 3/3)
- PI4KA: Bilateral perisylvian polymicrogyria (ORPHA:98889, occasional)
- TRRAP: developmental delay with or without dysmorphic facies and autism (OMIM:618454, 8/24)
- DNM1L: encephalopathy, lethal, due to defective mitochondrial peroxisomal fission 1 (OMIM:614388, 3/3); Autosomal dominant optic atrophy, classic form (ORPHA:98673, very rare)
- AHI1: Joubert syndrome with ocular anomaly (ORPHA:220493, frequent)
- NUP214: encephalopathy, acute, infection-induced, susceptibility to, 9 (OMIM:618426, 3/3)
- SLC5A7: congenital myasthenic syndrome 20 (OMIM:617143)
- DHCR7 (7-dehydrocholesterol reductase): Smith-Lemli-Opitz syndrome (OMIM:270400, 1/1)
- PIGY: hyperphosphatasia with impaired intellectual development syndrome 6 (OMIM:616809, 2/2)
- GBA1: Gaucher disease-ophthalmoplegia-cardiovascular calcification syndrome (ORPHA:2072, very rare); Gaucher disease type II (OMIM:230900, 1/2)
- RELN (reelin): Lissencephaly syndrome, Norman-Roberts type (ORPHA:89844, frequent)
- ADARB1: neurodevelopmental disorder with hypotonia, microcephaly, and seizures (OMIM:618862, 4/4)
- LARGE1: Congenital muscular dystrophy with intellectual disability (ORPHA:370968, frequent)
- ARX: Early infantile developmental and epileptic encephalopathy (ORPHA:1934, frequent)
- SLC35A2: SLC35A2-CDG (ORPHA:356961, frequent)
- SMO: Hirschsprung disease (ORPHA:388, frequent)
- PPP2R5C: Houge-Janssens syndrome 4 (OMIM:621185, 7/20)
- NELFA: Wolf-Hirschhorn syndrome (ORPHA:280, frequent)
- DDC: Aromatic L-amino acid decarboxylase deficiency (ORPHA:35708, frequent)
- GALC (galactosylceramidase): Late-infantile/juvenile Krabbe disease (ORPHA:206443, occasional); Infantile Krabbe disease (ORPHA:206436, frequent)
- HTRA2: 3-methylglutaconic aciduria type 8 (OMIM:617248, 5/5)
- PPFIBP1: neurodevelopmental disorder with seizures, microcephaly, and brain abnormalities (OMIM:620024, 7/16)
- PTBP1: STAD syndrome (OMIM:621495, 2/2)
- LDB3: cardiomyopathy, dilated, 2l (OMIM:621237, 1/1)
- CYP11A1: 46,XY difference of sex development-adrenal insufficiency due to CYP11A1 deficiency (ORPHA:168558, very frequent); Inherited isolated adrenal insufficiency due to partial CYP11A1 deficiency (ORPHA:289548, very frequent)
- ASXL1: Bohring-Opitz syndrome (OMIM:605039, 6/6)
- MTR: methylcobalamin deficiency type cblG (OMIM:250940, 1/3)
- TSPOAP1: Autosomal recessive dopa-responsive dystonia (ORPHA:101150, frequent)
- KCNJ11: Autosomal recessive hyperinsulinism due to Kir6.2 deficiency (ORPHA:79644, occasional); Autosomal dominant hyperinsulinism due to Kir6.2 deficiency (ORPHA:276580, occasional)
- SMARCD1: Coffin-Siris syndrome (ORPHA:1465, very frequent)
- ORC6: Ear-patella-short stature syndrome (ORPHA:2554, very frequent); Meier-Gorlin syndrome 3 (OMIM:613803, 1/2)
- LGI1: developmental and epileptic encephalopathy 121 (OMIM:621475, 2/3); Early infantile developmental and epileptic encephalopathy (ORPHA:1934, frequent)
- NAA20: intellectual developmental disorder, autosomal recessive 73 (OMIM:619717, 1/5)
- STAG2: Alobar holoprosencephaly (ORPHA:93925, very frequent); Mullegama-Klein-Martinez syndrome (OMIM:301022, 1/1); Semilobar holoprosencephaly (ORPHA:220386, very frequent)
- SPOUT1: neurodevelopmental disorder with poor growth, seizures, and brain abnormalities (OMIM:621154, 9/9)
- PET100: mitochondrial complex IV deficiency, nuclear type 12 (OMIM:619055)
- TSHB: isolated thyroid-stimulating hormone deficiency (OMIM:275100, 1/3)
- DHRS3: craniosynostosis-scoliosis syndrome (OMIM:621499, 1/1)
- HNF1A: Hyperinsulinism due to HNF1A deficiency (ORPHA:324575, occasional)
- MMADHC: methylmalonic aciduria and homocystinuria type cblD (OMIM:277410, 1/1)
- LRRC7: autosomal dominant intellectual developmental disorder 77 (OMIM:621415, 5/6)
- ORC1: Ear-patella-short stature syndrome (ORPHA:2554, very frequent)
- IREB2: neurodegeneration, early-onset, with choreoathetoid movements and microcytic anemia (OMIM:618451, 1/1)
- TSHR (thyroid stimulating hormone receptor): Athyreosis (ORPHA:95713, very frequent)
- BCKDK: branched-chain keto acid dehydrogenase kinase deficiency (OMIM:614923, 5/20)
- FBN1: Neonatal Marfan syndrome (ORPHA:284979, very frequent)
- SCYL2: Neurogenic arthrogryposis multiplex congenita (ORPHA:1143, occasional)
- IKZF2: ICHAD syndrome (OMIM:621234, 1/1)
- DTYMK: neurodegeneration, childhood-onset, with progressive microcephaly (OMIM:619847, 1/2)
- PLCB4: auriculocondylar syndrome 2B (OMIM:620458, 2/3); Auriculocondylar syndrome (ORPHA:137888, occasional); auriculocondylar syndrome 2 (OMIM:614669, 4/19)
- GALT: classic galactosemia (OMIM:230400, 1/1); Classic galactosemia (ORPHA:79239, occasional)
- MAMLD1: X-linked myotubular myopathy-abnormal genitalia syndrome (ORPHA:456328, occasional)
- PDP1: pyruvate dehydrogenase phosphatase deficiency (OMIM:608782, 2/2)
- GDNF: Hirschsprung disease (ORPHA:388, frequent)
- UCP2: Hyperinsulinism due to UCP2 deficiency (ORPHA:276556, occasional)
- SMARCA2: intellectual disability-sparse hair-brachydactyly syndrome (OMIM:601358, 2/3); blepharophimosis-impaired intellectual development syndrome (OMIM:619293, 2/13)
- NDUFS6: Isolated complex I deficiency (ORPHA:2609, occasional); mitochondrial complex I deficiency, nuclear type 9 (OMIM:618232)
- SCN8A (sodium voltage-gated channel alpha subunit 8): Non-specific early-onset epileptic encephalopathy (ORPHA:442835, occasional)
- FLAD1 (flavin adenine dinucleotide synthetase 1): myopathy with abnormal lipid metabolism (OMIM:255100)
- PRORP: combined oxidative phosphorylation deficiency 54 (OMIM:619737, 1/8)
- KRT6A: Pachyonychia congenita (ORPHA:2309, occasional)
- AQP2: Arginine vasopressin resistance (ORPHA:223, occasional)
- SHH: Midline interhemispheric variant of holoprosencephaly (ORPHA:93926, very frequent); Lobar holoprosencephaly (ORPHA:93924, very frequent); Alobar holoprosencephaly (ORPHA:93925, very frequent); 1 more
- AFG2A: microcephaly-intellectual disability-sensorineural hearing loss-epilepsy-abnormal muscle tone syndrome (OMIM:616577, 9/14)
- CASK: syndromic X-linked intellectual disability Najm type (OMIM:300749, 5/5); Early infantile developmental and epileptic encephalopathy (ORPHA:1934, frequent)
- MAP2K2: cardiofaciocutaneous syndrome 1 (OMIM:115150, 2/2)

Genes in whose patients this phenotype was looked for and not seen (2):
- SETD2 : autosomal dominant intellectual developmental disorder 70 (OMIM:620157, 0/3)
- CNKSR2 : intellectual developmental disorder, X-linked, syndromic, Houge type (OMIM:301008, 0/1)
